Organism: Homo sapiens
Source: Harmonizome dataset TargetScan Predicted Conserved microRNA Targets
Set type: microRNA
Association: target gene-microRNA associations predicted using conserved miRNA seed sequences
Measurement: association by computational motif search

Genes (763):
PRRG4, ATXN7L2, TVP23C, ADGRB3, ZCCHC14, ABCA1, CNEP1R1, EPAS1, PIP4K2C, CAPN10, MAL, STAU1, CACNA1B, RWDD2A, PRNP, SPOCK2, PGM2, ZFPM2, VMP1, ATP7A, FAM162B, MTMR10, SIX4, LRP1B, DYNLT1,
TVP23B, ELAVL2, DNAJC25, LDB2, NUDT2, GAS7, SGCE, KLF10, ATP1B1, VPS54, TNS1, POPDC1, TRPC4AP, HNRNPH3, LUZP2, MSH6, SYNJ1, TENM3, SPAG9, EDNRB, PRDM8, KGD4, ZDHHC20, GCC2, HYCC1,
HECA, HOXD8, SDHB, ATP13A3, SOCS1, MED17, ZNF239, NR2C1, DNAJC7, CWC22, FBXL3, OTUD4, NRG1, SLC18A2, C8orf34, ZNF777, H3-3A, FBXO30, STK10, NPAS4, SUPT20H, CACNG7, C11orf87, CIBAR1, LPP,
SPTBN1, STK35, TUT4, LTAP1, F2RL1, ZBTB37, BCLAF3, RHOT1, SH2D1A, MED28, ARID2, SPEN, FZD7, ITGAV, ALS2, ASCL1, RNH1, MYO1D, BNIP3, IQSEC1, FBXO38, SETD1A, SGCD, SIRT7, BRD1,
VIRMA, ADAMTS1, MBIP, NPAT, ZFAND3, STK38L, KITLG, FAM91A1, MED14, DUSP2, SH3TC2, CUL2, PAPPA, KLHL14, TCF12, UBE2A, SETD2, TMF1, LHX8, CUL4A, RCN2, CIT, SEL1L3, DLG2, SORBS1,
DDX5, ANKRD29, SLC26A3, THAP2, KCNA4, EMC4, ACTN4, PRUNE1, HIPK1, PRPF40A, ZXDC, MR1, RHOA, GPATCH8, NSRP1, WWP1, RTN1, PPHLN1, IRF9, CILK1, SLC4A4, ARAP2, STAG1, DIP2B, ARRDC3,
GNG13, RAP1A, MYF5, RSF1, RC3H1, TOR1A, IGF2BP3, RABGAP1, NTRK3, TBC1D9, CCDC92, SPCS2, ECT2L, CPSF6, TCF21, MOSMO, WDR26, MTCP1, ZFYVE21, DIAPH2, PAX6, UGDH, MYCN, CHRM2, FIP1L1,
KICS2, APBB3, RAB6B, TMX3, BNIP2, ZFPL1, TAFA1, ZNF770, RERG, SLC30A4, ARK2C, ANKIB1, UBE2D1, SP2, SGTB, CBX3, RHOBTB3, ZNF503, RNF180, TRIOBP, RHOQ, LMX1A, PLXNA2, DNMT1, ADAM12,
MAGI2, CDC34, SMURF1, TSC22D2, POLR1F, HMGCS1, S1PR1, GDNF, KIT, TMEM38B, CD69, PLAAT3, CELF5, CDH24, RWDD4, SELENOT, PLEKHA3, CRY2, SUB1, SLC14A2, POSTN, MEX3D, CNNM4, SLC25A15, IL18BP,
MTMR2, DDHD1, NKX3-1, ALG9, FBXO21, PLPPR1, CUL4B, KCNE3, NETO1, HMGN5, CDC37L1, CDK5, DIDO1, OTX2, MARCHF2, ELOC, MSRB3, PCBP1, CDK17, LRP12, CHD9, MBD2, SACS, FGF12, REV3L,
ACKR3, BTG3, BRWD3, LRP4, EPG5, KCNJ3, BMP2, BTBD7, RPS6KA5, PBRM1, DDIAS, U2SURP, SLC24A2, PPEF2, FIGN, IER5L, CCNT2, CEP97, DIO2, ACIN1, GPR6, ZNF24, LRCH1, TRPC1, MASTL,
ELAVL4, ZFP36, RAB11FIP5, FGD4, SREBF1, TMOD1, RORA, BLCAP, SURF4, SSH1, ATG16L1, GEMIN8, MBD5, CAPN7, ROBO1, MOB3C, HLTF, SCOC, HDLBP, TIAM1, CAV2, NEXMIF, SOX5, NOG, BTBD10,
BECN1, LHX1, TBC1D8B, SLC16A12, BET1, TGFBR2, PDGFRA, TMEM54, ST6GALNAC3, CDC25A, MTF2, SIKE1, ZNF831, PIK3CD, BRPF3, SENP5, RANGRF, ISM2, COG3, BTBD1, BOD1L1, SLC36A1, RGMB, ZFYVE26, SNTB2,
PTPN4, RGMA, RIC8B, SH3RF3, ANKRD17, SMAD4, RERE, AKAP11, ZC3H12C, RETREG2, SHC4, AP1S3, PTPRD, ARHGEF40, RBM24, ADGRD1, DORIP1, PRP4K, EFCAB14, MAT2B, RFFL, PCBP2, PTPRB, FAM199X, TIFAB,
TTPA, CAMTA1, ATL3, PAQR3, CFAP69, FAM168A, OTUD3, SSH2, ACTC1, ZNF513, RNF128, DLX3, ARHGEF6, KLHL9, ARHGEF12, POU3F1, HOXB2, SFXN1, LHFPL3, NEDD1, MAGI3, HIPK2, CALN1, GUCY1B1, PTEN,
FAM131B, SUN1, SRGAP1, ADGRL3, HERC3, STC1, JMJD1C, ARID1A, SLC1A2, RAB22A, SPSB1, MARCHF6, RAB11A, SHISAL1, HSDL1, KRR1, ADAMTS5, TFAP2B, ZBTB8A, MED12L, PLAGL2, CHIC1, JPT1, DHX35, PPARGC1B,
ENTPD1, SLC25A27, MYO10, DCHS1, TOX2, GLCE, SH3KBP1, GTF3C2, FCHO2, JAK1, CIC, RYR2, MRTFB, MZT1, TCF7L1, DIPK2A, CCND1, CCNG2, IPO5, UBR1, ELP5, FGF7, SLC6A6, ZFHX4, OSBPL6,
CAST, SMCHD1, FBRSL1, CMIP, SIVA1, PFKP, WNT11, CDYL, PREX1, RYBP, DMD, IPMK, MAML1, FMR1, DLGAP1, VASH2, IRF2BPL, TRIM36, PLXND1, RHOC, DEK, ZBTB43, KCNQ3, DRD1, BHLHE41,
TMEM108, TPPP, SAMD12, PTGR3, ABCD2, ZNF664, CEP128, DCAF12, MGLL, JARID2, CDC42EP3, PTPRE, SERP1, NSG1, ING3, CNTNAP2, CYP26B1, ZCCHC8, CLCN5, UBE2E3, CWC25, MAP9, TP53INP1, TMTC1, CSMD3,
TNFAIP3, ABHD5, SLAIN2, PAIP1, RB1CC1, BAMBI, RUNX1T1, IFFO2, UBE2Z, GK, FNIP1, ARHGAP35, FAM107B, EYA4, EGLN3, SLC16A9, PBX3, RBBP6, DERL2, SERBP1, RIMBP2, CASK, CELSR1, NSG2, NR3C1,
PRKCA, CADM3, KCNK1, NR1D2, TMEM167A, RAB11B, KRIT1, VANGL1, NECAB1, BCL11A, FSTL4, NCOA3, PM20D2, MYO1C, NUCKS1, FOXP1, MPPED2, SLC12A5, RNF138, APPBP2, RPS6KA3, ETV1, CRPPA, REST, TRIM3,
SMAD5, MCL1, AKAP19, NRIP3, SORT1, UHMK1, ENPP5, C21orf91, SLC23A2, UNKL, OSR1, STX11, SLITRK4, TAOK2, YAF2, TMEM245, TRIP10, SNX6, GNPDA2, AMMECR1, ST6GALNAC6, SLC71A1, APLN, HECW2, ZNF516,
RRAGD, PIK3C2A, GLS, HIVEP2, NBEA, GOPC, PBX1, SLC7A11, VCL, CPEB2, ALX4, MMP24, TGFB2, ARSJ, SRF, ST8SIA2, SMAD2, SLIT1, IRF2BP1, FGD5, JCAD, PTP4A1, RBM25, FAM219B, HAS3,
ACADSB, CPEB3, MRPL30, STK38, CALM1, CD274, TANC1, NFATC3, EXOC5, TCF4, KCTD12, MAFF, PSMA5, NIBAN2, ALCAM, RPP14, PUM1, DCAF5, MINDY2, SYT14, ZBTB34, SNX16, SPCS3, PPP2R2A, GPR26,
GAREM1, SYAP1, SLC22A23, ITGB8, ZNF282, EIF1AX, EIF4E3, SYT2, SLC22A3, CXCL14, GOLGA1, SYT7, MTSS2, MEIS2, SNAP29, STRN3, WASF3, KMT5A, CASD1, MAF, FAT3, HMGCLL1, CAMSAP2, RNF125, ATG2B,
ZFYVE16, QSER1, SLC17A7, RIMS1, RSPO1, RANBP2, PHIP, MCTP2, RPS6KA4, CTSA, HS2ST1, BAZ2A, MMS22L, ZBTB38, PRDM16, RAB3GAP2, GRSF1, EPN2, ZMYM2, LIMS1, ZNF512B, KLF11, STRN, PGRMC2, ARL4A,
C2CD2, TSPAN3, UBE4A, CABP7, FAM120C, QKI, IKZF2, GIT2, GARRE1, PPP3CA, EGR2, FOXJ2, SLC12A2, SYNCRIP, UBE3C, COMMD2, KMT2D, DSTYK, TMEM120B, UST, MIER3, PLSCR4, ATXN1, ZFP3, MBNL3,
AHR, PCGF3, STK11, ARL4C, ZBTB7A, ARID1B, SAP30L, ANKRD12, ULK1, ZNF275, GOSR1, PDS5B, RAPGEF1, CDON, EFNA5, EEF2K, IL6ST, RBMS1, TMEM236, CREBRF, LEPROT, MEX3A, NADK2, HNRNPU, EGR3,
SYT6, ATG7, RBM12, PRDM10, KCNJ10, TSPAN14, TNRC6C, ACVR1C, LIN7C, ZNHIT6, PARD6B, CYP4V2, NDFIP2, ZDHHC21, ZNF148, MYT1L, PCDH19, FLRT2, XRN1, LRP8, SPRY3, NEDD4L, IGF1, C3orf70, UBE2J1,
MAP3K13, BACE1, APPL1, UBL3, ONECUT2, DNAL1, RLIM, SMAD3, ABCG4, BNC2, FEM1C, SEC62, RAB8B, ENTREP2, SPTLC2, FAF2, PDLIM5, SLC2A13, ANKRD33B, PTPN14, TANC2, GSK3B, ATP2B4, KPNA4, VGLL4,
MTX3, ARPP19, USP46, REPS2, SOWAHC, ZBTB47, KBTBD12, AFF4, NFAT5, AKAP5, RBSN, XIAP, TTC28

Gene set: hsa-miR-142-5p
Link: http://www.targetscan.org/cgi-bin/targetscan/vert_70/targetscan.cgi?mirg=hsa-miR-142-5p
